Organism: Drosophila melanogaster
Source: FlyBase gene groups

Members (5):
Gbp3, CG12517, CG14069, Gbp2, Gbp1

Gene group: Growth-blocking peptides (GBP)
Identifier: FBgg0001191
Parent terms: subgroup of Receptor ligands (RLIG)
